Organism: Homo sapiens
Source: DSigDB
Evidence: approved drug, PubChem bioassay activity

Targets (22):
- TUBB4A (tubulin beta 4A class IVa)
- TUBB4B (tubulin beta 4B class IVb)
- TUBB6 (tubulin beta 6 class V)
- TACR2 (tachykinin receptor 2): IC50 1.563 uM
- TUBA4A (tubulin alpha 4a)
- TUBA3E (tubulin alpha 3e)
- TUBA1B (tubulin alpha 1b)
- TUBA1A (tubulin alpha 1a)
- TUBB (tubulin beta class I)
- TUBB2A (tubulin beta 2A class IIa)
- AR (androgen receptor): Ratio Potency (uM) 0.00477156 uM
- CYP3A4 (cytochrome P450 family 3 subfamily A member 4): IC50 2.0 uM
- TUBB1 (tubulin beta 1 class VI)
- NR3C1 (nuclear receptor subfamily 3 group C member 1): Potency 10.6822 uM
- TUBA1C (tubulin alpha 1c)
- TDP1 (tyrosyl-DNA phosphodiesterase 1): Potency 0.0011 uM; Potency 0.0012 uM; Potency 0.0033 uM
- TUBA3C (tubulin alpha 3c)
- TUBB3 (tubulin beta 3 class III)
- TUBB8 (tubulin beta 8 class VIII)
- TUBB2B (tubulin beta 2B class IIb)
- TP53 (tumor protein p53): Potency 0.0027 uM; Potency 0.0042 uM; Ratio Potency (uM) 0.00530804 uM; Ratio Potency (uM) 0.00562256 uM
- ESR1 (estrogen receptor 1): ER Potency (uM) 0.0595572 uM; Potency 0.0596 uM

Compound: docetaxel
